Disease: Glabellar hemangioma
Species: Homo sapiens
Database: DisGeNET, all sources
UMLS: C1854408
Class: Neoplastic Process

Score 0.1 to 0.3 (6):
SLC26A2, TBX2, MORC2, FOXP1, ASXL2, ASXL1
